Gene set: caudal linear (raphe) nucleus
Species: Mus musculus
Database: Enrichr library Allen Brain Atlas
Set type: genes expressed above or below the brain average in a brain structure
Resource: http://www.brain-map.org/

Up-regulated or higher (301):
Insig1 Dennd3 TSSK1B Stard10 Slc23a3 C16ORF62 Fam184a Dpyd Cyp27a1 Acaca Ccr10 Bbs5 Idh1 Inpp5f Ddx3x Cyp2s1 Lrrc3b Isca2 Lpar1 ZNF665 Ddc Mcat Bbs4 Fth1 Tph2
Nemp1 Endog Hgd Colec11 Ptger4 Lcn9 Tfap2c Zfp641 Ywhaz Anxa9 Ap3s2 Cxcl13 Mrpl22 Usp18 Ccdc28a Kank4 Csf1 Nhlh2 Zfp551 Prr5l Slc12a7 Ccdc18 En2 Rcan3 Cdhr2
Dazap2 Tnn Gatad1 Slc37a2 Hapln2 Smad9 Chaf1b Pdilt Adap2 Lmx1b Nprl3 Ugt8a Agpat4 TAS2R16 Rnf135 Dlgap5 Crebzf KIAA0196 Akr1b1 Hcrtr1 Lif Tektl1 Amtn Nhlrc1 Ntn1
Fam47c Tpcn2 Plod1 Ncapg Abcg8 Tada2b Trim47 Reg3a Anxa4 Anln Fam170a Agtr2 Or4q3 Kbtbd2 Pabir2 Slc6a3 Clec5a Cecr2 Gpr37 Polr3k Atg2a Apcs Gjb1 Gch1 Corin
Fmnl3 Rpusd4 Exosc10 Slc22a3 Fah Prkra En1 Ino80d Spa17 Nsun4 Alpk3 Map3k8 Foxd4 Dbx1 Ppm1n Abca7 Ak8 Glyctk Esr2 Odf4 Upf2 Rfx7 Hpf1 Mepe Lefty2
Slc6a4 Ptpru Crbn Cdc37l1 Cast Dnmt3b Ermp1 Etnk2 Chchd1 Nyx Scel Wnt5a Pafah1b3 Kcnh8 Ntf3 Serpind1 Ppp2r2b Trim14 Pcdhb2 Il17f Larp4 Rpp40 Tbc1d2b Tshr Sack1d
A1bg C15ORF48 Rac3 Lancl3 Lipa C2ORF72 Kcns3 Pax7 Plekhg4 Cfb Rac2 Galc Ccdc61 Rab34 Cept1 Slc25a13 Mycbp Htr1a Foxa1 Chrna5 Rigi Prss42 Cbln4 Ndufa1 LOC100132146
Dennd2c Plb1 Slc17a8 Gli1 Adipor2 Ccdc158 Slc40a1 Sdc2 Ifit1 Gtpbp8 Mcm3 Steap4 Nodal Tacr3 Pals1 Ccdc89 Maob Chrnb3 Camp Bmpr1b Pcdhac1 Liph Cebpg Lctl Abhd10
Xrcc3 Rad50 Asb1 UTP14C Tubgcp3 Nrarp Lclat1 DEFB116 Parn Cyth2 ZNF384 Art3 Sntb1 Mobp Myom3 St8sia4 Rassf1 Trip11 Gmps Cfi Hdhd3 Vwa5b1 Adam20 Pwwp3a Pcdhga2
Scin Teddm1a C1ORF115 Amigo3 LOC101928761 Sec24a Nol7 Plin3 Cep43 Slco3a1 Cdc6 Crygn Ncf1 Syce3 Pcdh9 Dcp1b Eml2 Cryba2 Bard1 Nsun6 Slc10a4 MMP23B Twist2 Gml Aldh1a1
ZNF208 S100a16 Fgd5 Zic3 Exog Tmem53 Tmtc3 Smurf2 Mif C19ORF24 Sirt4 Cys1 TAS2R7 Vipr2 Dcst1 Klf11 Prmt7 Esrrb Snx6 Mcm8 Galnt4 Kcp Chaf1a Mrpl34 Wwp2
NAT6 Arrdc3 Rasgrp3 Elovl1 Rab5c Ggct Rnf152 Il27ra Gsr Cpa5 Pnoc Fam169a Slc18a2 Cep70 Ddb2 Gins1 C2cd4c Pgghg Ntsr1 Prr18 Tmc1 Mapk1ip1l Sele Ndufaf2 Or52h1
Nde1

Down-regulated or lower (300):
Cenpi, Atp6v1e2, Spag8, Dpep1, Col8a2, Sftpa1, Trp53inp1, Add3, Ska1, Ap4s1, Mpig6b, Wdr62, Furin, Sdhaf2, S100a13, Tmem129, F10, Capg, Pcdhb12, Pck2, Rasa3, Brix1, Apoa1, Or1d2, Ptch1,
Myh3, Gstk1, Twf1, Abcg2, Ctsw, Plch2, Crygb, Rbmx2, Map3k15, Aadat, ZNF184, Pla2g2d, Gdf3, C1ORF123, Syt10, Usp15, Il17rd, Foxo1, Cpn1, Parp2, Baz1a, Lrriq4, Igfbp1, Rgr, Cysltr2,
Dock8, Bcl9l, Slc16a7, Trem2, Cdc42se1, Erp27, Srpk3, Lta, C8ORF74, Dscc1, Pf4, LTO1, Cldn10, Rbm22, Apex2, Ell3, Jrk, F11r, Mocos, Ramp1, Nasp, Nkd1, Tmem37, Nek11, Acvr2b,
Lum, Grin3b, Adam11, Nxnl2, Slc13a3, Axin2, Or6f1, Otub2, Htr7, Socs6, Prss16, Rccd1, Fiz1, Serinc4, Ccdc146, Noxo1, Nlrp3, Eif4ebp1, Mmp28, Cenpe, Nrn1l, Itprid1, Zdhhc18, Gfi1, Rybp,
Ccdc157, Ppp1r42, Plscr4, Plcb2, OR7C2, Mier2, Inpp5d, Sycp2, Rgs14, Trpm8, Magt1, Chrng, Pold2, Dock2, Foxr1, Rdh5, Hoxb3, Mgst1, Zfp638, Ccdc73, Il23a, Pde7b, Phex, Mlec, Pcdhga6,
Ankrd27, Rdm1, Ldb2, Wwc1, Sost, Fndc3b, Cldn6, Acss3, Gnrh1, Fam98a, Tnfrsf1a, Fuz, Cdh7, Asgr2, Kif6, Mpeg1, C9ORF173, C6ORF201, Dhx33, Il4ra, Polr1f, Tnpo1, Ppp1r3a, Mgat4a, Dclre1b,
Ednrb, Slc37a3, Adam18, Nat14, Ccdc154, Trip13, Ercc8, Ston1, Drc5, Cwc25, Mei4, Necap2, Kif11, Sp7, Rnf5, Ebp, Hk3, Atp4b, Kcnk18, Atp23, LOC728763, Taar6, Qrfp, Parp9, Hcrtr2,
Tmem215, Lcn8, Osmr, Tnfaip8l2, Klk10, Ndufb11, Dnhd1, Zic2, Hoxd4, Fhad1, Rptn, Amotl2, Npl, Aadac, Thyn1, Xpo5, Mpl, Slc4a1ap, Sorcs2, Traf4, Adamts13, Cep57l1, Dmrta1, Bdh2, Plec,
Cnot6, Pdlim4, Krt7, Hoxb4, Neurod2, Slc15a2, Hlf, Ms4a2, Asxl3, Runx1t1, Lysmd4, Mrc2, Ccdc122, Sox6, Podn, Cpsf3, Txndc12, Ciz1, Por, Pla2g10, Serpinc1, C5ORF47, Tm4sf4, Oc90, Serpinb9,
Tmem164, Foxs1, Thbs2, Banf2, Dbf4, Crygc, Krt39, Icam5, Selenbp1, Jund, Tmem198, Adamts14, Pus3, Cd93, Zfp711, Tbccd1, Glipr2, C1ORF111, Or52j3, Ino80, Frmd6, Eif2a, Slc44a4, Klf8, Cox7a1,
Nt5c1b, Ccdc7a, Srd5a2, Fam162b, Krt25, Pbx1, Clrn1, Gck, Hsd3b2, Sp110, Fam20a, ZNF362, Yipf4, Hycc1, Lrrc66, Cd7, TAS2R13, Serpina10, Bcl2l11, Krtap15-1, C2cd4a, Tdrd6, Hoxc8, Tmem212, Kcne5,
Fbxo6, Tram1, Calhm4, Lgals3, Cyb5d2, Morn5, Noc4l, Ttc16, Tfap2b, Rsf1, Sgce, OR11A1, Itgb3, Il18rap, ZNF627, Prkd3, Ttll3, Msh5, Ankdd1b, Zbtb8b, Psmd10, Clec4a2, Cavin4, Ano9, Med6
